NSC-119913
Homo sapiens, Probes & Drugs

Targets (4):
- GNB1 (G protein subunit beta 1): biochemical pActivity 6.16
- HSPA1A (heat shock protein family A (Hsp70) member 1A): biochemical pActivity 6.2
- GNG2 (G protein subunit gamma 2): biochemical pActivity 6.16
- HSPA8 (heat shock protein family A (Hsp70) member 8): biochemical pActivity 5.25
